# Oligohydramnios

Organism: Homo sapiens
Source: Human Phenotype Ontology gene annotations

Diminished amniotic fluid volume in pregnancy.

Genes with this phenotype in their diseases (211):
- ACE (angiotensin I converting enzyme): renal tubular dysgenesis of genetic origin (OMIM:267430)
- ACTG2: Megacystis-Microcolon-Intestinal Hypoperistalsis Syndrome 5 (OMIM:619431, 1/2)
- AGT: renal tubular dysgenesis of genetic origin (OMIM:267430)
- AGTR1: renal tubular dysgenesis of genetic origin (OMIM:267430)
- ALB: congenital analbuminemia (OMIM:616000, 3/11); Congenital analbuminemia (ORPHA:86816, occasional)
- ALG8: ALG8-congenital disorder of glycosylation (OMIM:608104, 2/3); ALG8-CDG (ORPHA:79325, occasional)
- ALG9: ALG9-CDG (ORPHA:79328, occasional); Gillessen-Kaesbach-Nishimura syndrome (OMIM:263210, 1/5)
- ALX4: Frontonasal dysplasia-alopecia-genital anomalies syndrome (ORPHA:228390, frequent); frontonasal dysplasia with alopecia and genital anomaly (OMIM:613451, 1/2)
- AMER1: osteopathia striata with cranial sclerosis (OMIM:300373)
- ASCL1: Haddad syndrome (ORPHA:99803, occasional)
- ATN1: congenital hypotonia, epilepsy, developmental delay, and digital anomalies (OMIM:618494, 1/8)
- ATP6V1E1: autosomal recessive cutis laxa type 2C (OMIM:617402, 1/2)
- B3GALT6: B3GALT6-related spondylodysplastic Ehlers-Danlos syndrome (ORPHA:536467, occasional)
- B9D1: Meckel syndrome (ORPHA:564, frequent)
- B9D2: Meckel syndrome (ORPHA:564, frequent)
- BIN1: myopathy, centronuclear, 2 (OMIM:255200, 3/5)
- BMPER: diaphanospondylodysostosis (OMIM:608022)
- BNC2: Posterior urethral valve (ORPHA:93110, very rare)
- BNIP1: spondyloepiphyseal dysplasia, Holling type (OMIM:621345, 1/1)
- BRCA1: Fanconi anemia (ORPHA:84, occasional)
- BRCA2: Fanconi anemia (ORPHA:84, occasional)
- BRIP1: Fanconi anemia (ORPHA:84, occasional)
- BUB1B: mosaic variegated aneuploidy syndrome 1 (OMIM:257300)
- C1QBP: combined oxidative phosphorylation deficiency 33 (OMIM:617713, 2/4)
- CA2 (carbonic anhydrase 2): Osteopetrosis with renal tubular acidosis (ORPHA:2785, occasional)
- CC2D2A: Meckel syndrome (ORPHA:564, frequent)
- CDC42BPB: Chilton-Okur-Chung neurodevelopmental syndrome (OMIM:619841, 1/14)
- CDKN1C: Silver-Russell syndrome due to a point mutation (ORPHA:397590, frequent)
- CEP290: Meckel syndrome (ORPHA:564, frequent)
- CEP55: multinucleated neurons-anhydramnios-renal dysplasia-cerebellar hypoplasia-hydranencephaly syndrome (OMIM:236500, 11/11)
- CERT1: intellectual disability, autosomal dominant 34 (OMIM:616351, 1/3)
- CHRM3: Prune belly syndrome (ORPHA:2970, frequent); prune belly syndrome (OMIM:100100)
- CLTCL1: Congenital insensitivity to pain with severe intellectual disability (ORPHA:453510, occasional)
- COG5: COG5-CDG (ORPHA:263487, occasional)
- COL25A1: Neurogenic arthrogryposis multiplex congenita (ORPHA:1143, occasional)
- COQ7: primary coenzyme Q10 deficiency 8 (OMIM:616733)
- COX14: mitochondrial complex IV deficiency, nuclear type 10 (OMIM:619053, 1/1)
- CPT2: carnitine palmitoyl transferase II deficiency, neonatal form (OMIM:608836, occasional)
- CRELD1: Jeffries-Lakhani neurodevelopmental syndrome (OMIM:620771, 2/18)
- CSPP1: Meckel syndrome (ORPHA:564, frequent)
- DALRD3: developmental and epileptic encephalopathy, 86 (OMIM:618910, 2/2)
- DDX6: intellectual developmental disorder with impaired language and dysmorphic facies (OMIM:618653, 1/4)
- DEF6: immunodeficiency 87 and autoimmunity (OMIM:619573, 1/3)
- DHPS: neurodevelopmental disorder with seizures and speech and walking impairment (OMIM:618480, 1/5)
- DOCK6: Adams-Oliver syndrome 2 (OMIM:614219, 1/2)
- DONSON: microcephaly, short stature, and limb abnormalities (OMIM:617604, 1/29); microcephaly-micromelia syndrome (OMIM:251230)
- DPF2: Coffin-Siris syndrome 7 (OMIM:618027, 1/8)
- DSP: Lethal acantholytic erosive disorder (ORPHA:158687, occasional)
- DST: lethal congenital contracture syndrome 12 (OMIM:621511, 1/3); congenital myopathy 29 (OMIM:621510, 1/12)
- DYRK1A: Intellectual disability syndrome due to a DYRK1A point mutation (ORPHA:464311, very rare); DYRK1A-related intellectual disability syndrome due to 21q22.13q22.2 microdeletion (ORPHA:268261, occasional)
- DZIP1L: Autosomal recessive polycystic kidney disease (ORPHA:731, frequent)
- EBF3: hypotonia, ataxia, and delayed development syndrome (OMIM:617330, 1/3)
- EFEMP2: cutis laxa, autosomal recessive, type 1B (OMIM:614437, 2/2)
- ELFN1: Dursun-Ozgul neurodevelopmental syndrome (OMIM:621344, 1/7)
- ERCC4: Fanconi anemia (ORPHA:84, occasional)
- ERGIC1 (endoplasmic reticulum-golgi intermediate compartment 1): Neurogenic arthrogryposis multiplex congenita (ORPHA:1143, occasional)
- EXOC3L2: brain malformation renal syndrome (OMIM:620943, 1/1)
- EXOSC9: pontocerebellar hypoplasia, type 1D (OMIM:618065)
- FAAP100: Fanconi anemia (ORPHA:84, occasional)
- FANCA: Fanconi anemia (ORPHA:84, occasional)
- FANCB: Fanconi anemia (ORPHA:84, occasional)
- FANCC: Fanconi anemia (ORPHA:84, occasional)
- FANCD2 (FA complementation group D2): Fanconi anemia (ORPHA:84, occasional)
- FANCE: Fanconi anemia (ORPHA:84, occasional)
- FANCF (FA complementation group F): Fanconi anemia (ORPHA:84, occasional)
- FANCG: Fanconi anemia (ORPHA:84, occasional)
- FANCI: Fanconi anemia (ORPHA:84, occasional)
- FANCL: Fanconi anemia (ORPHA:84, occasional)
- FANCM: Fanconi anemia (ORPHA:84, occasional)
- FARSA: Rajab interstitial lung disease with brain calcifications 2 (OMIM:619013, 1/1)
- FARSB: Rajab interstitial lung disease with brain calcifications 1 (OMIM:613658, 1/1)
- FBLN5: cutis laxa, autosomal recessive, type 1A (OMIM:219100)
- FBN1: progeroid and marfanoid aspect-lipodystrophy syndrome (OMIM:616914)
- FBXO22: Tayoun-Maawali syndrome (OMIM:621184, 1/13)
- FGF20: Renal agenesis, bilateral (ORPHA:1848, very frequent)
- FH: Fumaric aciduria (ORPHA:24, occasional)
- FILIP1: neuromuscular disorder, congenital, with dysmorphic facies (OMIM:620775, 1/4)
- FRA10AC1 (FRA10A associated CGG repeat 1): neurodevelopmental disorder with growth retardation, dysmorphic facies, and corpus callosum abnormalities (OMIM:620113, 1/5)
- FREM2: Fraser syndrome 2 (OMIM:617666, 2/4)
- FXR1: myopathy, congenital, with respiratory insufficiency and bone fractures (OMIM:618822, 1/4); myopathy, congenital proximal, with minicore lesions (OMIM:618823)
- GATA6: Pancreatic hypoplasia-diabetes-congenital heart disease syndrome (ORPHA:2255, occasional)
- GFRA1: Renal agenesis, bilateral (ORPHA:1848, very frequent)
- GLI3: Pallister-Hall syndrome (ORPHA:672, very rare)
- GMPPB: muscular dystrophy-dystroglycanopathy (congenital with brain and eye anomalies), type A14 (OMIM:615350, 1/8)
- GNB2: neurodevelopmental disorder with hypotonia and dysmorphic facies (OMIM:619503, 2/12)
- GNPTAB: Mucolipidosis type II (ORPHA:576, occasional)
- GREB1L: Renal agenesis, bilateral (ORPHA:1848, very frequent)
- GRIP1: Fraser syndrome 3 (OMIM:617667, 1/3)
- H19: Silver-Russell syndrome due to 11p15 microduplication (ORPHA:231144, frequent)
- HBA1: Hemoglobin Bart's fetalis syndrome (ORPHA:163596, frequent)
- HBA2: Hemoglobin Bart's fetalis syndrome (ORPHA:163596, frequent)
- HERC2: Prader-Willi syndrome (OMIM:176270, 16/244)
- HIVEP2: intellectual developmental disorder, autosomal dominant 43 (OMIM:616977, 1/6)
- HMGA2 (high mobility group AT-hook 2): Silver-Russell syndrome due to a point mutation (ORPHA:397590, frequent)
- HNF1B: 17q12 microdeletion syndrome (ORPHA:261265, occasional)
- HS2ST1: neurofacioskeletal syndrome with or without renal agenesis (OMIM:619194, 1/4)
- HSPA9: even-plus syndrome (OMIM:616854)
- HYMAI: Paternal uniparental disomy of chromosome 6 syndrome (ORPHA:96191, very frequent)
- IARS1: growth retardation, intellectual developmental disorder, hypotonia, and hepatopathy (OMIM:617093, 1/1); Growth delay-intellectual disability-hepatopathy syndrome (ORPHA:541423, occasional)
- IFIH1: Aicardi-Goutieres syndrome 7 (OMIM:615846, 2/5)
- IGF2: Silver-Russell syndrome due to 11p15 microduplication (ORPHA:231144, frequent); Silver-Russell syndrome 3 (OMIM:616489, 1/4); Silver-Russell syndrome due to a point mutation (ORPHA:397590, frequent)
- INPPL1: opsismodysplasia (OMIM:258480, 1/13)
- INVS (inversin): nephronophthisis 2 (OMIM:602088)
- ITGA8: Renal agenesis, bilateral (ORPHA:1848, very frequent); renal hypodysplasia/aplasia 1 (OMIM:191830)
- JUP: Lethal acantholytic erosive disorder (ORPHA:158687, occasional)
- KIF14: lethal fetal cerebrorenogenitourinary agenesis/hypoplasia syndrome (OMIM:616258, 1/2)
- LAMB2: Pierson syndrome (ORPHA:2670, frequent); Pierson syndrome (OMIM:609049, 2/4)
- LARS2: hydrops-lactic acidosis-sideroblastic anemia-multisystemic failure syndrome (OMIM:617021, 1/1)
- LHX1: 17q12 microdeletion syndrome (ORPHA:261265, occasional)
- LIFR: Stüve-Wiedemann syndrome (ORPHA:3206, frequent); Stüve-Wiedemann syndrome 1 (OMIM:601559, 1/6)
- LRRC7: autosomal dominant intellectual developmental disorder 77 (OMIM:621415, 2/2)
- MAD2L2: Fanconi anemia (ORPHA:84, occasional)
- MAGEL2: Prader-Willi syndrome (OMIM:176270, 16/244)
- MBTPS2: IFAP syndrome 1, with or without BRESHECK syndrome (OMIM:308205)
- MED16: Guillouet-Gordon syndrome (OMIM:621220, 1/1)
- MKRN3: Prader-Willi syndrome (OMIM:176270, 16/244)
- MKRN3-AS1: Prader-Willi syndrome (OMIM:176270, 16/244)
- MKS1: Meckel syndrome, type 1 (OMIM:249000); Meckel syndrome (ORPHA:564, frequent)
- MTO1: mitochondrial hypertrophic cardiomyopathy with lactic acidosis due to MTO1 deficiency (OMIM:614702, 2/3)
- MYH11: megacystis-microcolon-intestinal hypoperistalsis syndrome 2 (OMIM:619351, 4/4)
- MYH3: Freeman-Sheldon syndrome (ORPHA:2053, occasional); Freeman-Sheldon syndrome (OMIM:193700, 2/17)
- MYL9: megacystis-microcolon-intestinal hypoperistalsis syndrome 4 (OMIM:619365, 1/1)
- MYLK: megacystis-microcolon-intestinal hypoperistalsis syndrome 1 (OMIM:249210)
- NAA10: Ogden syndrome (OMIM:300855, 1/8)
- NALCN (sodium leak channel, non-selective): Freeman-Sheldon syndrome (ORPHA:2053, occasional)
- NDUFA6: mitochondrial complex I deficiency, nuclear type 33 (OMIM:618253, 1/4)
- NDUFB7: mitochondrial complex I deficiency, nuclear type 39 (OMIM:620135, 1/1)
- NEK8: Renal-hepatic-pancreatic dysplasia (ORPHA:294415, frequent); renal-hepatic-pancreatic dysplasia 2 (OMIM:615415, 3/4)
- NEK9: NEK9-related lethal skeletal dysplasia (OMIM:617022, 1/5)
- NOTCH3: autosomal recessive cerebral arteriopathy with subcortical infarcts and leukoencephalopathy 1 (OMIM:621295, 5/14)
- NPAP1: Prader-Willi syndrome (OMIM:176270, 16/244)
- NPHP3: Renal-hepatic-pancreatic dysplasia (ORPHA:294415, frequent); Meckel syndrome 7 (OMIM:267010, 3/7); Renal-Hepatic-Pancreatic Dysplasia 1 (OMIM:208540, 1/3); 1 more
- OSGEP: Galloway-Mowat syndrome 3 (OMIM:617729)
- PALB2: Fanconi anemia (ORPHA:84, occasional)
- PAX2: Renal hypoplasia, bilateral (ORPHA:97362, frequent)
- PBX1: Renal hypoplasia, bilateral (ORPHA:97362, frequent); congenital anomalies of kidney and urinary tract syndrome with or without hearing loss, abnormal ears, or developmental delay (OMIM:617641)
- PDX1: pancreatic agenesis 1 (OMIM:260370, 1/1)
- PGAP2: Hyperphosphatasia-intellectual disability syndrome (ORPHA:247262, occasional)
- PGAP3: Hyperphosphatasia-intellectual disability syndrome (ORPHA:247262, occasional)
- PHOX2B: Haddad syndrome (ORPHA:99803, occasional)
- PIGL: Hyperphosphatasia-intellectual disability syndrome (ORPHA:247262, occasional)
- PIGO: Hyperphosphatasia-intellectual disability syndrome (ORPHA:247262, occasional)
- PIGV: Hyperphosphatasia-intellectual disability syndrome (ORPHA:247262, occasional)
- PIGW: Hyperphosphatasia-intellectual disability syndrome (ORPHA:247262, occasional)
- PIGY: Hyperphosphatasia-intellectual disability syndrome (ORPHA:247262, occasional)
- PKHD1: polycystic kidney disease 4 (OMIM:263200); Autosomal recessive polycystic kidney disease (ORPHA:731, frequent)
- PLAG1: Silver-Russell syndrome due to a point mutation (ORPHA:397590, frequent)
- PLAGL1: Paternal uniparental disomy of chromosome 6 syndrome (ORPHA:96191, very frequent)
- POR: Antley-Bixler syndrome with genital anomalies and disordered steroidogenesis (OMIM:201750)
- PUF60 (poly(U) binding splicing factor 60): 8q24.3 microdeletion syndrome (ORPHA:508488, occasional)
- PWAR1: Prader-Willi syndrome (OMIM:176270, 16/244)
- PWRN1: Prader-Willi syndrome (OMIM:176270, 16/244)
- RAD51 (RAD51 recombinase): Fanconi anemia (ORPHA:84, occasional)
- RAD51C: Fanconi anemia (ORPHA:84, occasional)
- RBM10: TARP syndrome (OMIM:311900, 1/2)
- RCC1: infection-induced acute-onset axonal neuropathy (OMIM:621333, 1/1)
- REN: renal tubular dysgenesis of genetic origin (OMIM:267430)
- RET (ret proto-oncogene): Haddad syndrome (ORPHA:99803, occasional); Renal agenesis, bilateral (ORPHA:1848, very frequent)
- RFWD3: Fanconi anemia (ORPHA:84, occasional)
- RHAG: Rh deficiency syndrome (ORPHA:71275, occasional)
- RHCE: Rh deficiency syndrome (ORPHA:71275, occasional)
- RHD: Rh deficiency syndrome (ORPHA:71275, occasional)
- RNF2: Luo-Schoch-Yamamoto syndrome (OMIM:619460, 1/2)
- RNU4ATAC (RNA, U4atac small nuclear): microcephalic osteodysplastic primordial dwarfism type I (OMIM:210710)
- RNU5B-1: neurodevelopmental disorder with seizures and joint laxity (OMIM:621302, 2/2)
- RPGRIP1: Meckel syndrome (ORPHA:564, frequent)
- RPGRIP1L: Meckel syndrome (ORPHA:564, frequent)
- SATB1: KOHLSCHUTTER-TONZ SYNDROME-LIKE (OMIM:619229, 2/25)
- SCYL2: Neurogenic arthrogryposis multiplex congenita (ORPHA:1143, occasional)
- SEC24D: Cole-Carpenter syndrome 2 (OMIM:616294)
- SEC61A1: hyperuricemic nephropathy, familial juvenile type 4 (OMIM:617056, 1/6)
- SETD1A: neurodevelopmental disorder with speech impairment and dysmorphic facies (OMIM:619056, 1/15)
- SFXN4: growth and developmental delay-hypotonia-vision impairment-lactic acidosis syndrome (OMIM:615578, 1/2)
- SLC25A24: Fontaine progeroid syndrome (OMIM:612289, 4/4)
- SLC35A2: SLC35A2-congenital disorder of glycosylation (OMIM:300896, 1/4)
- SLX4: Fanconi anemia (ORPHA:84, occasional)
- SNHG14: Prader-Willi syndrome (OMIM:176270, 16/244)
- SNORD115-1: Prader-Willi syndrome (OMIM:176270, 16/244)
- SNORD116-1: Prader-Willi syndrome (OMIM:176270, 16/244)
- SNRPN: Prader-Willi syndrome due to translocation (ORPHA:177907, occasional)
- SV2A: developmental and epileptic encephalopathy 113 (OMIM:620772, 1/2)
- SZT2: developmental and epileptic encephalopathy, 18 (OMIM:615476, 1/3)
- TALDO1 (transaldolase 1): transaldolase deficiency (OMIM:606003)
- TBCK: hypotonia, infantile, with psychomotor retardation and characteristic facies 3 (OMIM:616900, 1/11); TBCK-related encephalopathy-severe hypotonia-craniofacial dysmorphism syndrome (ORPHA:488632, very rare)
- TCTN1: Meckel syndrome (ORPHA:564, frequent)
- TCTN2: Meckel syndrome (ORPHA:564, frequent)
- TCTN3: Meckel syndrome (ORPHA:564, frequent); Orofaciodigital syndrome type 4 (ORPHA:2753, very frequent)
- TMEM107: Meckel syndrome (ORPHA:564, frequent)
- TMEM216: Meckel syndrome (ORPHA:564, frequent)
- TMEM231: Meckel syndrome 11 (OMIM:615397, 1/1); Meckel syndrome (ORPHA:564, frequent)
- TMEM237: Meckel syndrome (ORPHA:564, frequent)
- TMEM67: Meckel syndrome (ORPHA:564, frequent)
- TMEM70: TMEM70-related mitochondrial encephalo-cardio-myopathy (ORPHA:1194, very frequent); mitochondrial complex V (ATP synthase) deficiency, nuclear type 2 (OMIM:614052)
- TPI1: triosephosphate isomerase deficiency (OMIM:615512, 1/2)
- TRA2B: Ramond-Elliott neurodevelopmental syndrome (OMIM:621421, 1/1)
- TRIP4: spinal muscular atrophy with congenital bone fractures 1 (OMIM:616866, 3/4)
- TXNDC15 (thioredoxin domain containing 15): meckel syndrome 14 (OMIM:619879, 1/4); Meckel syndrome (ORPHA:564, frequent)
- UBE2A: X-linked intellectual disability, Nascimento type (ORPHA:163956, occasional)
- UBE2T: Fanconi anemia (ORPHA:84, occasional)
- UGGT1: Congenital disorder of glycosylation, type IICC (OMIM:621381, 1/1)
- UQCC2: mitochondrial complex III deficiency nuclear type 7 (OMIM:615824, 1/1)
- VIPAS39: Arthrogryposis-renal dysfunction-cholestasis syndrome (ORPHA:2697, occasional)
- VPS33B: Arthrogryposis-renal dysfunction-cholestasis syndrome (ORPHA:2697, occasional); arthrogryposis, renal dysfunction, and cholestasis 1 (OMIM:208085, 10/62)
- WBP4: NEURODEVELOPMENTAL DISORDER WITH HYPOTONIA, FEEDING DIFFICULTIES, FACIAL DYSMORPHISM, AND BRAIN ABNORMALITIES (OMIM:620852, 2/9)
- WDR73: Galloway-Mowat syndrome 1 (OMIM:251300)
- WNT4: SERKAL syndrome (OMIM:611812, 3/3); SERKAL syndrome (ORPHA:139466, obligate)
- WNT9B: Renal agenesis, bilateral (ORPHA:1848, very frequent)
- WSB2: Luo-Agrawal neurodevelopmental syndrome (OMIM:621552, 1/5)
- XRCC2: Fanconi anemia (ORPHA:84, occasional)
- ZFX: intellectual developmental disorder, X-linked, syndromic 37 (OMIM:301118, 1/18)
- ZMPSTE24: restrictive dermopathy 1 (OMIM:275210, 1/1)

Identifier: HP:0001562
Synonyms: Low levels of amniotic fluid; Maternal oligohydramnios
Parent terms: is a Abnormality of the amniotic fluid
